# PBX2 (PBX homeobox 2)

Organism: Homo sapiens
Source: ChEA3, GTEx co-expression library
Content: the 300 genes whose expression follows the factor's most closely across GTEx samples

Co-expressed genes (300):
PHF12, RBM23, ARAP1, RGL2, TMEM234, PARP8, PRR14, CPNE1, TEPSIN, CHKB, TYK2, PNKP, CHST15, CNOT3, ASB16-AS1, LINC00954, NXF1, ATG16L2, MSL1, SAP25, CRTC2, CTC1, MBD6, SIPA1, INPPL1,
CDC42SE1, ZNF316, ACIN1, CLK2, TMUB2, IRF3, MED22, RNASEL, RXRB, SKIC2, PHF21A, NDOR1, TAPBPL, AKAP17A, UNC13D, TCIRG1, WDR73, NUMB, RPL32P3, POLM, RNF166, ARHGAP25, VASP, UBXN11, UBA7,
ARHGEF1, STAT5B, LAT, NDST2, MHENCR, GMIP, TAFAZZIN, ZNF467, PARP10, GSAP, CLK3, MED12, TBC1D10C, OGFR, FGD3, PSMB8-AS1, GSDMD, CCDC159, SLC12A9, RIN3, VPS16, WDR6, BCORL1, ABCA7, ARHGAP45,
ARHGAP9, USF1, CARINH, SYK, STAT6, TAPBP, HLA-B, FCHSD1, BTN3A3, JAK3, YJU2B, ZBTB48, GNAI2, MCTP2, DDX39B, MXD3, PPM1M, GPSM3, FKBP15, PSTPIP1, WAS, PGS1, VAV1, GPR108, PSMA3-AS1,
DNMT3A, PCED1A, HLA-A, ZNF862, ITGB2-AS1, PIK3CD, BIN2, LPAR2, ADAM8, U2AF1L4, MYO1F, CSNK1D, STX10, PLEKHO2, ZDHHC18, ZNF76, FMNL1, HLA-C, PARVG, TOP3B, FAM117A, USP20, VMAC, CYBC1, AKNA,
ACAP1, ZNF384, THEMIS2, MUS81, AOAH, GMEB2, CYTH4, NHSL2, SCML4, ANKRD13D, GLIPR2, FES, ARHGAP4, MEFV, GRAP2, BTN2A1, PIK3R5, ACBD6, COQ8B, ZFAND2B, SNX20, ZNF335, DPEP2, PLCB2, MAEA,
RESF1, DOK3, IKZF1, TAGAP, CYBA, TRAF3IP3, LRRC25, LSP1, SLA, LINC00528, SHKBP1, ITGAX, CFP, RPS6KA1, RASAL3, SLC75A1, GPR132, NCF4, PTPRJ, LILRB2, BTN3A1, TRIM21, DHX34, LIMD2, LCP2,
ACP6, TNFRSF14, CD300LF, PILRA, NCF2, HLA-E, CD37, CPSF7, GIMAP2, ZNF211, LILRA1, ARRB2, CNPY3, CARD8, RAD9A, HBB, PHF11, RASGRP4, NINJ1, MAP4K2, SLC15A3, DENND1C, PRKD2, RGS19, PRPF3,
MOB3A, ALPK1, GHDC, RBCK1, GRK6, PELATON, C3orf62, SPI1, PPP1R18, FAM193B, ZBP1, APOBR, PATL2, PIK3CG, ATF6B, PPOX, HEMK1, LAPTM5, ADGRE2, UBASH3A, RUFY1, TNFSF8, LITAF, LST1, RAVER1,
HCLS1, ZYX, ARHGAP30, LYN, CEACAM3, SIGLEC7, SIRPB1, ZNF276, RIPOR2, VIM-AS1, KCNJ15, ADGRE3, FERMT3, GRAMD1A, NCF1B, CD33, ABTB1, ZNF182, MFNG, HLA-G, PRAM1, SLC9A8, TKT, LILRB3, PTPN6,
TMEM71, MAP3K3, RAB27A, TSEN34, RNASET2, TYROBP, NLRC5, C16orf54, ADGRG3, SP110, INPP5D, CMTM7, SASH3, XRCC1, TBXAS1, SUPT20H, XRCC3, IL12RB1, ITGAL, KDM6B, IRF9, GAPT, GMFG, RBM5, CCND3,
RBM39, ADGRE5, SELPLG, MYD88, RASGRP2, TREM1, JAML, RAC2, ITFG2, S100Z, FLT3LG, ICAM3, ANXA2R, LILRA2, LINC00937, DENND3, SHISA5, HLA-F, NADSYN1, BTN3A2, DEF6, APOBEC3D, ARHGDIB, FAM111A, HCK
